glial cell apoptotic process
Drosophila melanogaster, Gene Ontology annotations

Any apoptotic process in a glial cell, a non-neuronal cell of the nervous system.

Identifier: GO:0034349
Synonyms: apoptosis of glia; apoptosis of glial cells; glia apoptosis; glia programmed cell death by apoptosis; glial cell programmed cell death by apoptosis; programmed cell death of glia by apoptosis
Parent terms: is a apoptotic process
Aspect: biological process
Evidence codes: IMP mutant phenotype

Genes annotated directly (1):
- wrapper (wrapper): involved in, IMP PMID:9856456
